MP_SHORT_BASICRANIUM
Mus musculus, MSigDB 2026.2.Mm, Mammalian Phenotype Ontology

decreased length of the anterior and/or posterior portions of the skull base

Exact source: MP:0030420

Members (10):
Fgfr3 Acan Foxc1 Hapln1 Ltbp3 B3glct Src Bcl11b Fgfr2 Arl6
